ZFR (Homo sapiens): relations recorded in curated interaction databases

ZFR interacts with AATF (BioGRID) [PMID 31363146]; ABT1 (BioGRID) [PMID 33961781]; ACAA2 (BioGRID) [PMID 22939629]; ACE2 (BioGRID) [PMID 34709727, 36057605]; ACTC1 (BioGRID) [PMID 30890647]; ADAR (BioGRID) [PMID 32433965]; ADARB1 (BioGRID) [PMID 24778252, 32433965, 33961781]; ALG13 (BioGRID) [PMID 29395067]; APBB1 (IntAct) [PMID 24284412]; APOBEC3C (BioGRID) [PMID 33961781]; APOBEC3D (IntAct/BioGRID) [PMID 28514442, 33961781]; AR (BioGRID) [PMID 35785414]; ARL4D (BioGRID) [PMID 35844135]; ATF1 (BioGRID) [PMID 29884807]; ATP6V1E1 (BioGRID) [PMID 22939629]; AXDND1 (IntAct/BioGRID) [PMID 30021884]; BCOR (IntAct/BioGRID) [PMID 27505670]; BIRC3 (BioGRID) [PMID 30948266]; BMI1 (BioGRID) [PMID 24457600]; BRCA1 (BioGRID) [PMID 26831064]; BRD4 (BioGRID) [PMID 31239290, 32416067, 35987950]; BTRC (BioGRID) [PMID 36199071]; C8orf82 (BioGRID) [PMID 32877691]; CAND1 (IntAct/BioGRID) [PMID 21145461]; CBX8 (IntAct/BioGRID) [PMID 21282530].
ZFR interacts with CCDC8 (BioGRID) [PMID 24711643]; CCNF (BioGRID) [PMID 33729478, 36114006]; CDX1 (IntAct/BioGRID) [PMID 28514442, 33961781]; CELF1 (BioGRID) [PMID 29395067]; CFTR (IntAct) [PMID 36012204]; CHD3 (BioGRID) [PMID 28977666]; CHD4 (BioGRID) [PMID 28977666]; CIT (BioGRID) [PMID 31586073]; CLK3 (BioGRID) [PMID 33961781]; COG7 (BioGRID) [PMID 35831314]; COPS5 (IntAct/BioGRID) [PMID 21145461]; COQ8A (IntAct/BioGRID) [PMID 32707033]; CPEB1 (IntAct/BioGRID) [PMID 35140242]; CPSF6 (BioGRID) [PMID 35271311]; CUL3 (IntAct/BioGRID) [PMID 21145461]; CUL7 (BioGRID) [PMID 24711643]; DDRGK1 (BioGRID) [PMID 32807901]; DDX21 (BioGRID) [PMID 35271311]; DDX5 (BioGRID) [PMID 35271311, 35831314]; DDX6 (BioGRID) [PMID 35271311]; DEPDC1B (IntAct/BioGRID) [PMID 32203420]; DHX9 (BioGRID) [PMID 35271311]; DNMT1 (BioGRID) [PMID 26344197]; DOT1L (BioGRID) [PMID 35850772]; DYNC1LI1 (BioGRID) [PMID 22939629].
ZFR interacts with EFL1 (BioGRID) [PMID 35831314]; EGFR (BioGRID) [PMID 28065597]; EIF2AK2 (IntAct/BioGRID) [PMID 32707033]; ELAVL1 (BioGRID) [PMID 19322201, 29395067]; ELAVL2 (IntAct/BioGRID) [PMID 28514442, 33961781]; EP300 (BioGRID) [PMID 33742100]; ESR2 (IntAct) [PMID 21182203]; ETS1 (IntAct) [PMID 20195357]; EWSR1 (BioGRID) [PMID 29884807]; FAM120A (BioGRID) [PMID 33961781]; FBL (IntAct/BioGRID) [PMID 29568061]; FBXW11 (IntAct/BioGRID) [PMID 25515538, 25900982, 28514442, 33961781]; FGF13 (BioGRID) [PMID 33961781]; FGF8 (IntAct/BioGRID) [PMID 28514442, 33961781]; FGFBP1 (BioGRID) [PMID 33961781]; FHL2 (BioGRID) [PMID 33961781]; FOXB1 (IntAct/BioGRID) [PMID 25609649]; FOXE1 (IntAct/BioGRID) [PMID 25609649]; FOXL2 (IntAct/BioGRID) [PMID 25609649]; FOXP3 (IntAct/BioGRID) [PMID 25609649]; FOXQ1 (IntAct/BioGRID) [PMID 25609649]; FOXS1 (IntAct/BioGRID) [PMID 25609649]; FURIN (BioGRID) [PMID 34709727]; FUS (BioGRID) [PMID 29884807]; FZR1 (BioGRID) [PMID 33306668].
ZFR interacts with GATA1 (IntAct/BioGRID) [PMID 35140242]; GATA3 (IntAct/BioGRID) [PMID 35140242]; GLDC (BioGRID) [PMID 34244482]; GSPT1 (BioGRID) [PMID 35271311]; GSPT2 (BioGRID) [PMID 33961781]; H2AB2 (BioGRID) [PMID 33961781]; H2AB3 (BioGRID) [PMID 33961781]; H2AC4 (BioGRID) [PMID 27248496]; H2AC8 (BioGRID) [PMID 27248496]; H2BC3 (BioGRID) [PMID 27248496]; H3C1 (IntAct/BioGRID) [PMID 29568061]; H3C10 (IntAct/BioGRID) [PMID 29568061]; H3C11 (IntAct/BioGRID) [PMID 29568061]; H3C12 (IntAct/BioGRID) [PMID 29568061]; H3C2 (IntAct/BioGRID) [PMID 29568061]; H3C3 (IntAct/BioGRID) [PMID 29568061]; H3C4 (IntAct/BioGRID) [PMID 29568061]; H3C6 (IntAct/BioGRID) [PMID 29568061]; H3C7 (IntAct/BioGRID) [PMID 29568061]; H3C8 (IntAct/BioGRID) [PMID 29568061]; H4C1 (BioGRID) [PMID 27248496, 30804502]; H4C11 (BioGRID) [PMID 27248496, 30804502]; H4C12 (BioGRID) [PMID 27248496, 30804502]; H4C13 (BioGRID) [PMID 27248496, 30804502]; H4C14 (BioGRID) [PMID 27248496, 30804502].
ZFR interacts with H4C15 (BioGRID) [PMID 27248496, 30804502]; H4C16 (BioGRID) [PMID 27248496, 30804502]; H4C2 (BioGRID) [PMID 27248496, 30804502]; H4C3 (BioGRID) [PMID 27248496, 30804502]; H4C4 (BioGRID) [PMID 27248496, 30804502]; H4C5 (BioGRID) [PMID 27248496, 30804502]; H4C6 (BioGRID) [PMID 27248496, 30804502]; H4C8 (BioGRID) [PMID 27248496, 30804502]; H4C9 (BioGRID) [PMID 27248496, 30804502]; HADHA (BioGRID) [PMID 22939629]; HDAC11 (IntAct/BioGRID) [PMID 23752268]; HEXIM1 (BioGRID) [PMID 29845934]; HMGB2 (IntAct/BioGRID) [PMID 32867128]; HNRNPA1 (IntAct/BioGRID) [PMID 17643375, 22446626, 26186194, 28514442, 33961781, 34079125]; HNRNPA2B1 (BioGRID) [PMID 35271311]; HNRNPC (BioGRID) [PMID 33961781, 35271311]; HNRNPCL1 (BioGRID) [PMID 33961781]; HNRNPCL2 (BioGRID) [PMID 33961781]; HNRNPD (BioGRID) [PMID 35271311]; HNRNPH1 (BioGRID) [PMID 35271311]; HNRNPL (BioGRID) [PMID 35271311]; HNRNPR (IntAct/BioGRID) [PMID 28514442, 33961781]; HNRNPU (BioGRID) [PMID 33961781]; HNRNPUL2 (BioGRID) [PMID 33961781]; HSPA8 (BioGRID) [PMID 32687490].
ZFR interacts with IGF2BP1 (BioGRID) [PMID 35271311]; ILF2 (IntAct/BioGRID) [PMID 26186194, 26344197, 28514442, 33961781]; ILF3 (BioGRID) [PMID 29395067, 35271311]; JUN (IntAct) [PMID 25609649]; KIF14 (BioGRID) [PMID 31586073]; KLF4 (IntAct/BioGRID) [PMID 35140242]; LARP4B (BioGRID) [PMID 33961781]; LARP7 (BioGRID) [PMID 29845934, 33961781]; LIN28A (IntAct/BioGRID) [PMID 33961781, 34816099]; LIN28B (BioGRID) [PMID 33961781]; LRPPRC (BioGRID) [PMID 32877691]; LSM14A (BioGRID) [PMID 35271311]; MAD1L1 (BioGRID) [PMID 35831314]; MAD2L2 (BioGRID) [PMID 30022168]; MAFB (BioGRID) [PMID 31822558]; MAGEB2 (BioGRID) [PMID 33961781]; MALAT1 (BioGRID) [PMID 28973437]; MAP3K13 (IntAct/BioGRID) [PMID 32707033]; MAP3K14 (IntAct/BioGRID) [PMID 32707033]; MAST1 (IntAct/BioGRID) [PMID 32707033]; MATR3 (BioGRID) [PMID 29511296, 29884807]; MEN1 (BioGRID) [PMID 35850772]; MEPCE (BioGRID) [PMID 17643375, 29845934]; MIR1-1 (BioGRID) [PMID 28431233]; MIR106A (BioGRID) [PMID 28431233].
ZFR interacts with MIR106B (BioGRID) [PMID 28431233]; MIR128-1 (BioGRID) [PMID 28431233]; MIR128-2 (BioGRID) [PMID 28431233]; MIR138-2 (BioGRID) [PMID 28431233]; MIR145 (BioGRID) [PMID 28431233]; MIR155 (BioGRID) [PMID 28431233]; MIR15B (BioGRID) [PMID 28431233]; MIR16-1 (BioGRID) [PMID 28431233]; MIR16-2 (BioGRID) [PMID 28431233]; MIR18A (BioGRID) [PMID 28431233]; MIR18B (BioGRID) [PMID 28431233]; MIR19A (BioGRID) [PMID 28431233]; MIR19B2 (BioGRID) [PMID 28431233]; MIR200C (BioGRID) [PMID 28431233]; MIR206 (BioGRID) [PMID 28431233]; MIR20B (BioGRID) [PMID 28431233]; MIR21 (BioGRID) [PMID 28431233]; MIR214 (BioGRID) [PMID 28431233]; MIR222 (BioGRID) [PMID 28431233]; MIR29B1 (BioGRID) [PMID 28431233]; MIR29B2 (BioGRID) [PMID 28431233]; MIR29C (BioGRID) [PMID 28431233]; MIR31 (BioGRID) [PMID 28431233]; MIR34B (BioGRID) [PMID 28431233]; MIR363 (BioGRID) [PMID 28431233].
ZFR interacts with MIR9-1 (BioGRID) [PMID 28431233]; MIR9-2 (BioGRID) [PMID 28431233]; MIR9-3 (BioGRID) [PMID 28431233]; MIR98 (BioGRID) [PMID 28431233]; MIRLET7A1 (BioGRID) [PMID 28431233]; MIRLET7A2 (BioGRID) [PMID 28431233]; MIRLET7A3 (BioGRID) [PMID 28431233]; MIRLET7B (BioGRID) [PMID 28431233]; MIRLET7C (BioGRID) [PMID 28431233]; MIRLET7D (BioGRID) [PMID 28431233]; MIRLET7E (BioGRID) [PMID 28431233]; MIRLET7F1 (BioGRID) [PMID 28431233]; MIRLET7F2 (BioGRID) [PMID 28431233]; MIRLET7G (BioGRID) [PMID 28431233]; MIRLET7I (BioGRID) [PMID 28431233]; MOV10 (BioGRID) [PMID 22658674]; MRPS17 (BioGRID) [PMID 33961781]; MRPS27 (BioGRID) [PMID 33961781]; MYC (BioGRID) [PMID 29467282, 36424410]; MYCN (BioGRID) [PMID 35013218]; NAA40 (BioGRID) [PMID 33916271]; NBEAL2 (IntAct) [PMID 29187380]; NCBP1 (IntAct) [PMID 32960270]; NCBP3 (IntAct) [PMID 32960270]; NEIL1 (BioGRID) [PMID 33961781].
ZFR interacts with NUDT5 (BioGRID) [PMID 35831314]; NUP35 (BioGRID) [PMID 32344865]; NUP42 (BioGRID) [PMID 33961781]; NUP50 (BioGRID) [PMID 34079125]; NUPR1 (BioGRID) [PMID 32780723]; NXF1 (BioGRID) [PMID 22658674]; OASL (IntAct/BioGRID) [PMID 30833792]; OBSL1 (BioGRID) [PMID 24711643, 31343991]; PABPC5 (BioGRID) [PMID 33961781]; PAIP1 (BioGRID) [PMID 33961781]; PAIP2B (BioGRID) [PMID 33961781]; PCED1B (BioGRID) [PMID 26186194, 33961781]; PHB1 (BioGRID) [PMID 27025967]; PLCG1 (BioGRID) [PMID 35831314]; PLEKHA4 (BioGRID) [PMID 31091453]; PRC1 (BioGRID) [PMID 31586073]; PRDX1 (BioGRID) [PMID 22939629]; PRKN (BioGRID) [PMID 35509820, 35987950]; PRMT1 (BioGRID) [PMID 34728620]; PRR3 (BioGRID) [PMID 33961781]; PSPC1 (BioGRID) [PMID 35271311]; PURG (BioGRID) [PMID 33961781]; QARS1 (BioGRID) [PMID 22939629]; RAD18 (BioGRID) [PMID 31076518]; RBM39 (BioGRID) [PMID 28302793].
ZFR interacts with RBM47 (BioGRID) [PMID 33961781]; RBM4B (IntAct/BioGRID) [PMID 26186194, 28514442, 33961781]; RBMS2 (BioGRID) [PMID 33961781]; RC3H1 (BioGRID) [PMID 30209976]; RC3H2 (BioGRID) [PMID 30209976]; RECQL4 (BioGRID) [PMID 29229926]; RNF113A (BioGRID) [PMID 35819319]; RNF2 (BioGRID) [PMID 24457600]; RNPS1 (BIND) [PMID 14729963]; RPA1 (BioGRID) [PMID 24332808]; RPA2 (BioGRID) [PMID 24332808]; RPA3 (BioGRID) [PMID 24332808]; RPAP1 (BioGRID) [PMID 17643375]; RPL11 (BioGRID) [PMID 33961781]; RPL13 (BioGRID) [PMID 33961781]; RPL19 (BioGRID) [PMID 33961781]; RPL31 (BioGRID) [PMID 33961781]; RPS10 (BioGRID) [PMID 33961781]; RPS16 (BioGRID) [PMID 33961781, 35271311]; RPS19 (BioGRID) [PMID 33961781]; RPS2 (BioGRID) [PMID 33961781]; RPS3 (BioGRID) [PMID 33961781]; RPS6 (BioGRID) [PMID 33961781, 34079125]; RPS8 (BioGRID) [PMID 33961781]; RPSA2 (BioGRID) [PMID 33961781].
ZFR interacts with RRP1B (IntAct) [PMID 20926688]; S100A10 (BioGRID) [PMID 22939629]; SCARNA22 (BioGRID) [PMID 22751105]; SENP3 (BioGRID) [PMID 33961781]; SERPINH1 (BioGRID) [PMID 22939629]; SF1 (IntAct/BioGRID) [PMID 22939629, 26420826]; SIRT7 (BioGRID) [PMID 22586326]; SKA3 (BioGRID) [PMID 33106477]; SLIRP (BioGRID) [PMID 32877691]; SMAD2 (IntAct) [PMID 20195357]; SNRNP70 (BioGRID) [PMID 29802200, 33961781]; SNRPA (BioGRID) [PMID 35271311]; SNRPB (BioGRID) [PMID 35271311]; SNRPC (BioGRID) [PMID 33961781]; SOX2 (BioGRID) [PMID 34732716]; SP7 (IntAct/BioGRID) [PMID 35140242]; SQSTM1 (BioGRID) [PMID 33545068]; SRP9 (BioGRID) [PMID 35271311]; SRSF3 (BioGRID) [PMID 33961781]; SRSF6 (BioGRID) [PMID 33961781]; SRSF7 (BioGRID) [PMID 33961781]; SSB (BioGRID) [PMID 35271311]; SSRP1 (BioGRID) [PMID 35271311]; STAU1 (BioGRID) [PMID 23125841, 30948266, 36232890]; SYK (IntAct/BioGRID) [PMID 32707033].
ZFR interacts with TARDBP (BioGRID) [PMID 20020773]; THUMPD3 (BioGRID) [PMID 22939629]; THY1 (BioGRID) [PMID 22939629]; TOLLIP (BioGRID) [PMID 33545068]; TOMM70 (IntAct) [PMID 32728199]; TOP1 (BioGRID) [PMID 35271311]; TOP3B (BioGRID) [PMID 34709727]; TP53 (BioGRID) [PMID 32807901]; TP53BP1 (IntAct/BioGRID) [PMID 29656893]; TRA2A (IntAct/BioGRID) [PMID 26186194, 28514442, 33961781]; TRIM25 (BioGRID) [PMID 29117863]; TRIM28 (BioGRID) [PMID 29955894]; TRIM67 (BioGRID) [PMID 36215168]; UBAP2 (BioGRID) [PMID 22939629]; UPF1 (BioGRID) [PMID 35271311]; USP33 (IntAct/BioGRID) [PMID 19615732]; USP45 (IntAct/BioGRID) [PMID 19615732, 25538220]; USP48 (BioGRID) [PMID 22939629, 33903120]; USP7 (IntAct/BioGRID) [PMID 35044719]; UTP23 (BioGRID) [PMID 33961781]; VCP (BioGRID) [PMID 23383273]; VDAC2 (BioGRID) [PMID 22939629]; VIRMA (BioGRID) [PMID 29507755]; VPS25 (BioGRID) [PMID 22939629]; VPS29 (BioGRID) [PMID 22939629].
ZFR interacts with WDR5 (BioGRID) [PMID 33022573]; WDR76 (BioGRID) [PMID 27248496, 31353912]; WIF1 (BioGRID) [PMID 33961781]; XRCC6 (BioGRID) [PMID 30585729]; XRN2 (BioGRID) [PMID 29395067]; YBX1 (IntAct/BioGRID) [PMID 23986595, 33961781]; YBX2 (BioGRID) [PMID 33961781]; ZC2HC1A (BioGRID) [PMID 35831314]; ZC3H18 (BioGRID) [PMID 29298432]; ZDHHC5 (IntAct) [PMID 31402609]; ZNF169 (IntAct/BioGRID) [PMID 28514442, 33961781]; ZNF346 (BioGRID) [PMID 33961781]; ZRANB1 (BioGRID) [PMID 35944360]; ZYX (IntAct/BioGRID) [PMID 28514442, 33961781].